Organism: Rattus norvegicus
Source: miEAA, KEGG mature

microRNAs (11):
- rno-miR-34a-5p
- rno-miR-181c-5p
- rno-miR-144-3p
- rno-miR-203a-3p
- rno-miR-199a-5p
- rno-miR-27a-3p
- rno-miR-221-5p
- rno-miR-190a-5p
- rno-miR-344b-1-3p
- rno-miR-200a-3p
- rno-miR-27b-3p

microRNA set: Malaria
